Compound: IMARADENANT
Species: Homo sapiens
Database: Probes & Drugs

Targets (4):
- ADORA1 (adenosine A1 receptor): antagonist; biochemical pActivity 6.8
- ADORA2A (adenosine A2a receptor): antagonist; biochemical pActivity 8.77; cellular pActivity 6.34; drug target
- ADORA2B (adenosine A2b receptor): antagonist; biochemical pActivity 7.19
- ADORA3 (adenosine A3 receptor): biochemical pActivity 4.64
